Organism: Homo sapiens
Source: DISEASES (Jensen lab), knowledge channel; confidence from 1 to 5

Genes annotated directly (1):
- PAX3 (paired box 3): confidence 5, MedlinePlus

Term: craniofacial-deafness-hand syndrome
A syndrome characterized by a flat facial profile, hypertelorism, a hypoplastic nose with slitlike nares, and sensorineural hearing loss that has material basis in heterozygous mutation in the PAX3 gene on chromosome 2q36.1.
Identifier: DOID:0111336
Synonyms: CDHS; Sommer-Young-Wee-Frye syndrome
Parent terms: is a autosomal dominant disease; is a sensorineural hearing loss; is a syndrome; is a Multiple Abnormalities; is a Craniofacial Abnormalities
